Set: excessive salivation
Species: Homo sapiens
Database: Harmonizome dataset HPO Gene-Disease Associations
Description: Excessive production of saliva. (Human Phenotype Ontology, HP_0003781)
Link: http://compbio.charite.de/hpoweb/showterm?id=HP:0003781
Set type: phenotype
Association: gene-phenotype associations by mapping disease genes to disease phenotypes
Measurement: association by data aggregation

Genes (25):
SETD5, VPS13A, TUBB2B, ATP1A3, SLC9A6, FOXG1, NRXN1, ZC4H2, SPART, SLC16A2, ZEB2, ATRX, PAK3, POLR3A, HLA-B, DLAT, GNS, AP4E1, PRPS1, MECP2, CDKL5, UBE3A, ALS2, ATP7B, AP4M1
